single-stranded DNA endodeoxyribonuclease activity
Homo sapiens, miEAA, miRPathDB GO Molecular function mature

microRNAs (1):
- hsa-miR-34a-5p
